LMNTD2 (Homo sapiens): relations recorded in curated interaction databases

LMNTD2 interacts with C3orf62 (IntAct/BioGRID) [PMID 32296183]; CYSRT1 (IntAct/BioGRID) [PMID 32296183]; FBLN1 (IntAct/BioGRID) [PMID 32296183]; INCA1 (IntAct/BioGRID) [PMID 32296183]; KHDRBS2 (IntAct/BioGRID) [PMID 32296183]; KHDRBS3 (IntAct/BioGRID) [PMID 32296183]; KRT27 (IntAct/BioGRID) [PMID 32296183]; KRT31 (IntAct/BioGRID) [PMID 32296183]; KRTAP12-3 (IntAct/BioGRID) [PMID 32296183]; KRTAP5-2 (IntAct/BioGRID) [PMID 32296183]; KRTAP5-6 (IntAct) [PMID 32296183]; KRTAP9-2 (IntAct/BioGRID) [PMID 32296183]; KRTAP9-3 (IntAct/BioGRID) [PMID 32296183]; MID2 (IntAct/BioGRID) [PMID 32296183]; NBPF19 (BioGRID) [PMID 32296183]; NOTCH2NLA (BioGRID) [PMID 32296183]; NOTCH2NLC (IntAct) [PMID 32296183]; RBMY1A1 (IntAct/BioGRID) [PMID 32296183]; TBC1D25 (IntAct/BioGRID) [PMID 32296183]; TNS2 (IntAct) [PMID 32296183]; TRAF1 (IntAct/BioGRID) [PMID 32296183]; TRAF2 (IntAct) [PMID 32296183].